visceral heterotaxy
Homo sapiens, Harmonizome dataset DISEASES Text-mining Gene-Disease Association Evidence Scores

A physical disorder characterized by the abnormal distribution of the major visceral organs within the chest and abdomen. (Human Disease Ontology, DOID_0050545)

Set type: disease
Association: gene-disease associations from automated text-mining of biomedical literature
Measurement: association by text-mining

Genes (166):
INVS, DNAH5, DNAI1, NPHP3, DNAH11, DNAH9, ZIC3, GDF1, DNAI2, CFAP53, MYO1D, SEPTIN7P2, DYNC2LI1, DNAL4, SETMAR, DNAAF1, MNS1, CCDC39, CEP70, NPHP1, LEFTY2, DYNLT2, FOXJ1, MEGF8, PKD2,
DPCD, LZTFL1, ODAD2, SPATA4, IQCB1, RSPH9, PLXNB2, DNAH1, ANKS6, SPAG17, RFX3, PKD1L1, PITX2, MGRN1, RFX4, CCDC40, DNAAF11, GLOD4, ADRA1B, KIF3A, RSPH4A, NME7, SEC24B, MED13L, SERPINE2,
SPAG16, ANKRD6, ADRA1A, NME8, NPHP4, ARL2BP, MYL1, BANP, BCL9L, HES7, NEK9, TMEM216, ARL2, SPAG6, CFC1, RPGR, TNPO1, HYDIN, DVL1, SCRIB, GDF3, PROP1, ARL3, DNAH12, DNAH14,
HIF1AN, CEP290, NODAL, SHH, PKD1, UVRAG, SEC63, PTPRB, ACVR2B, TTC8, MKS1, CDON, RAB23, ANK1, TMEM67, MIRLET7E, CHRD, RFX5, VANGL2, GDF6, ACVR1B, NXN, CALM3, DNAAF4, CALM2,
COA8, IFT88, HAVCR1, CALM1, TEF, POLB, POU1F1, MIR25, THEM5, DYNC1H1, ZMYND10, POLL, PCSK6, PRKCSH, GLIS2, KLF10, SMO, YIPF1, RORA, FRY, SEPTIN2, FOXD3, NEK8, RFX1, MIR93,
MECOM, PTCH1, NPTXR, RPGRIP1, MKKS, SLC25A20, NKX2-5, TGFB1, SEPTIN5, CHD7, FGF10, MYO1C, CRIP1, CDH2, CSK, TBX1, FGF8, EFS, RFXANK, SLC35B2, LIG4, CFTR, ADRA1D, HAND2, WNT1,
NTN1, H3-7, EDNRA, H3-3B, H3-3A, FTO, GLI2, SUMF2, WNT3A, FST, MYO1E, UMOD, EPHA2, HEXB, DNAH8, CRHR1
